Org 12962
Homo sapiens, Probes & Drugs

Targets (4):
- ADRB2 (adrenoceptor beta 2): cellular pActivity 5.56
- HTR2A (5-hydroxytryptamine receptor 2A): agonist; biochemical pActivity 7.5
- HTR2B (5-hydroxytryptamine receptor 2B): agonist; biochemical pActivity 7.0
- HTR2C (5-hydroxytryptamine receptor 2C): agonist; biochemical pActivity 7.8
